Set: 19855078-TableS4
Species: Homo sapiens
Database: Harmonizome dataset GeneSigDB Published Gene Signatures
Study: PMID:19855078
Link: http://genesigdb.org/genesigdb/signaturedetail.jsp?signatureId=19855078-TableS4
Set type: PubMedID
Association: gene-PubMedID associations by PubMedID of publication reporting gene signature
Measurement: association by data aggregation

Genes (99):
ACAN, ALKBH5, AQP5, ASMTL, ATF3, BAG3, BMPR2, BSDC1, CDS1, CENPC, CHRNA7, CLDN11, CLTCL1, CNPY2, CPD, DCAF7, DHX34, DIP2A, DLX4, DNAH8, EIF3H, EN1, FOXA1, FOXF2, GAD2,
GATA6, GFRA4, GRIK2, HK1, HOXD10, HS3ST2, HYPK, INO80E, ITPKB, KCNK1, KCNK9, LENG1, LHX1, LHX5, LIPG, LMO1, MLLT6, MMP16, MRPS18A, MTARC2, MYC, NEAT1, NKX2-1, NOTCH3, NPAS3,
NR2F2, NR3C1, NTRK1, NUDT5, OTX2, PAFAH1B2, PAWR, PDE10A, PFKFB3, PITRM1, PLEC, PRRG4, PSMB2, PSMB4, PSMC3, PTGS2, RASGRP2, RPL9P7, RPN2, S100A13, S100A16, SEC62, SEMA6A, SFRP2, SH3GL2,
SHOX, SIM2, SLC29A2, SLC33A1, SLIT2, SMPDL3A, SNTG2, SRD5A2, STOML2, STX18, SUPT3H, TAX1BP1, TBPL1, TBX3, TBX6, THTPA, TLR2, TMEM141, TMX1, TOP2B, TPM4, ULK2, WBP2, ZNF461
